Gene set: Metabolism Of Angiotensinogen To Angiotensins R-HSA-2022377
Species: Homo sapiens
Database: Enrichr library Reactome 2022
Set type: genes taking part in a curated pathway
Resource: https://reactome.org/download-data

Genes (18):
- ACE (angiotensin I converting enzyme)
- ACE2 (angiotensin converting enzyme 2)
- AGXT (alanine--glyoxylate aminotransferase)
- ANPEP (alanyl aminopeptidase, membrane)
- AOPEP (aminopeptidase O (putative))
- ATP6AP2 (ATPase H+ transporting accessory protein 2)
- CES1 (carboxylesterase 1)
- CMA1 (chymase 1)
- CPA4 (carboxypeptidase A4)
- CPB1 (carboxypeptidase B1)
- CPB2 (carboxypeptidase B2)
- CTSD (cathepsin D)
- CTSG (cathepsin G)
- CTSZ (cathepsin Z)
- ENPEP (glutamyl aminopeptidase)
- GZMH (granzyme H)
- KCTD11 (potassium channel tetramerization domain containing 11)
- MMP12 (matrix metallopeptidase 12)
